hsa-miR-4531
Homo sapiens, Harmonizome dataset TargetScan Predicted Conserved microRNA Targets

Link: http://www.targetscan.org/cgi-bin/targetscan/vert_70/targetscan.cgi?mirg=hsa-miR-4531
Set type: microRNA
Association: target gene-microRNA associations predicted using conserved miRNA seed sequences
Measurement: association by computational motif search

Genes (387):
FKBP7, CUL4B, BMP2, COL4A5, OLFM3, EIF4B, FAM114A2, FRAS1, HNRNPU, CPEB2, SPTY2D1, FOXM1, TANGO6, BHMT, THOC5, BORCS7, CNTN3, PITPNB, PAPOLB, DIXDC1, ADAMTS9, DPYSL3, RASGRF1, SLC26A8, SAMTOR,
ZMAT1, TIMM8B, SPIN1, LYST, WDHD1, PAPOLA, TBC1D4, NPHS1, CALM1, TFPI, CDC73, ARHGEF4, TM9SF3, FBXO21, CCDC186, CD200, FNBP4, AHCYL2, KLLN, SIX3, ELMOD2, GRAMD2A, PNOC, TMEM218, CD276,
SCAMP1, RFWD3, POU2F3, ZDHHC15, SRD5A3, CALN1, ST3GAL3, DIS3, TESMIN, KRTAP17-1, FBN1, SEPTIN9, TRIM9, MYO1E, FSTL4, MEDAG, KLHL22, SASH1, DAZL, CHAF1B, CDK6, SDC1, XBP1, TMEM240, CD248,
GALNT16, CACYBP, FBXW7, TFRC, MSRB3, YTHDC1, HYCC1, ARMCX3, CYRIA, SLC39A7, FN1, PPAT, GNB4, OCIAD1, TXNDC15, RABEP1, DAPK2, ACTN1, GPKOW, RAB5C, ZC3H11A, ZPLD1, DCAF12L1, UPK1B, IL13RA1,
RAB41, SERF2, DDX3X, RAC3, STRADA, MARCHF5, CD109, NEDD4L, DCAF17, DENND6A, TPX2, ATOH8, AFF4, DAZ1, RANBP6, DAZ3, HDAC2, DAZ2, DAZ4, NEK6, BCAS3, ITGA9, PSMD3, PDLIM2, DICER1,
KALRN, THUMPD2, NHSL1, CCDC86, CTRL, PPM1B, CCL22, SMIM8, CERS3, STK17A, CTSB, PREPL, TLX1, FSD1L, CCSER1, GRID1, ZFAND5, SHOX2, CYSLTR2, ZNF146, TCF12, METTL8, PAG1, TRPM7, PPP2R5D,
FAM8A1, PDE4A, PPARD, MINAR1, GNL1, NMT2, FBXL17, SENP5, APH1A, CA12, SLC7A1, CELF4, LIMCH1, SLCO3A1, CREB5, RACGAP1, MAPK14, NSD2, PIM1, KSR2, AASS, TSHZ2, TSPOAP1, NF1, PAK6,
ITPK1, HNRNPC, ELP1, DNM1L, IFFO2, RNF10, CDC42EP3, PARP14, SUZ12, PACS1, MAN1A2, SPCS3, FAM163A, KLF3, UBE2G1, KDM2A, STXBP4, ZNF618, SORL1, SCN3B, AMER1, OPCML, HPSE2, PIP4K2B, SGMS1,
TSPAN5, TTC21B, RCL1, SUMO2, ALPL, CHMP7, PSD3, FOXD2, PCDH10, KRT40, PPP3R1, ST6GAL1, DCAF5, OTULIN, CBL, SUSD1, MPL, USP27X, EIF4E, SLC23A2, FAM110B, SYNGAP1, PLAGL2, HOXC10, NALF2,
NFIX, ZNF80, PUM2, PPP2R2A, DYNLL2, TC2N, ALKBH1, NEGR1, PSMA5, TRIR, BTF3L4, PHF8, ZNF106, WAC, ABCB5, ETNK2, MMP16, CHSY1, CDC20B, CSNK1G1, MIMS2, TGFBR1, STUM, STAG2, SYT11,
GRIK3, ARHGEF37, GGCX, MOB3B, AKAP13, HRH1, ZKSCAN1, RPRD1A, FBXO45, CLDN11, OTUD3, CELSR2, LHFPL4, SPICE1, LIMD2, FAM222A, PRKAB1, HCFC1, ZNF282, THSD7A, TRAF3, SAR1A, TAF1, RECQL5, DIPK2B,
UTP25, PADI2, DAB2IP, SOX8, NOVA1, ALG9, KIAA0040, CSNK2A1, SHB, TGIF2, UNC119B, OVOL1, FXR2, CNGB3, CLCN6, KIAA1549, UNC5D, TENM4, ANKRD13C, CD93, ATRX, RAB4B, SMARCA5, FADS2, MSI1,
JADE2, CAND2, COL1A1, CA5B, DIO2, SHISA7, GPC6, SMG7, TRMT9B, NFYA, AP2B1, MTCL1, HS6ST3, TNRC6B, CPEB4, XRRA1, GNA12, PITX3, AKAP19, FURIN, GPX8, DPY19L3, EDA, LRRFIP2, LIN28A,
SLC2A12, SLC30A4, EPHB2, MED1, PLCXD3, SHANK2, C3orf70, ARL3, ANTXR2, UBFD1, LRATD1, C1GALT1, GPAT4, IKZF2, ACVR2B, LRRC15, PSAPL1, NPAS4, TAOK1, NPNT, PDPN, SLC1A2, CERS6, ZNRF3, STMN3,
VPS26B, PRDM15, ANKRD52, GPR26, AKNA, TOMM34, FBXL20, PHF21A, DOK6, TRERF1, L2HGDH, CMKLR1, KMT2D, SRL, AAK1, HIF1AN, FOXO3, OLA1, CCND2, FOXL2NB, KCNN3, RAB3B, GNAI2, ACOX1, SYNRG,
TMEM178B, SLC38A12, BMPR2, SCN2B, LANCL1, IRF4, TGOLN2, MR1, SP1, TUB, LONRF2, STX3
